# Sphingolipid de novo biosynthesis

Organism: Homo sapiens
Source: Harmonizome dataset Reactome Pathways 2024
Set type: pathway
Association: protein-pathway associations from curated pathways
Measurement: association by literature curation

Genes (37):
- SGMS1 (sphingomyelin synthase 1)
- CYB5B (cytochrome b5 type B)
- FA2H (fatty acid 2-hydroxylase)
- ABCG2 (ATP binding cassette subfamily G member 2 (JR blood group))
- KDSR (3-ketodihydrosphingosine reductase)
- SPTLC1 (serine palmitoyltransferase long chain base subunit 1)
- SPTSSA (serine palmitoyltransferase small subunit A)
- SPTSSB (serine palmitoyltransferase small subunit B)
- SPTLC2 (serine palmitoyltransferase long chain base subunit 2)
- CERS1 (ceramide synthase 1)
- ORMDL3 (ORMDL sphingolipid biosynthesis regulator 3)
- DEGS1 (delta 4-desaturase, sphingolipid 1)
- ORMDL1 (ORMDL sphingolipid biosynthesis regulator 1)
- CERS2 (ceramide synthase 2)
- PRKD1 (protein kinase D1)
- CERS4 (ceramide synthase 4)
- CERS5 (ceramide synthase 5)
- ABCC1 (ATP binding cassette subfamily C member 1 (ABCC1 blood group))
- SAMD8 (sterile alpha motif domain containing 8)
- CERS6 (ceramide synthase 6)
- SGMS2 (sphingomyelin synthase 2)
- MFSD2B (MFSD2 lysolipid transporter B, sphingolipid)
- SPNS2 (SPNS lysolipid transporter 2, sphingosine-1-phosphate)
- ORMDL2 (ORMDL sphingolipid biosynthesis regulator 2)
- CERT1 (ceramide transporter 1)
- SPTLC3 (serine palmitoyltransferase long chain base subunit 3)
- CSNK1G2 (casein kinase 1 gamma 2)
- PRKD3 (protein kinase D3)
- PRKD2 (protein kinase D2)
- SPHK1 (sphingosine kinase 1)
- OSBP (oxysterol binding protein)
- VAPA (VAMP associated protein A)
- CERS3 (ceramide synthase 3)
- PPM1L (protein phosphatase, Mg2+/Mn2+ dependent 1L)
- DEGS2 (delta 4-desaturase, sphingolipid 2)
- SPHK2 (sphingosine kinase 2)
- VAPB (VAMP associated protein B and C)

Link: https://reactome.org/PathwayBrowser/#/R-HSA-1660661
